# transcription preinitiation complex assembly

Organism: Arabidopsis thaliana
Source: Gene Ontology annotations
Aspect: biological process
Evidence codes: IEA electronic annotation

The formation of a large multiprotein-DNA complex that self-assembles on gene promoter through the sequential recruitment of the general initiation factors that compose the preinitiation complex (PIC). The PIC engages the RNA polymerase on its DNA template strand and sparks polymerization of the first few RNA nucleotides.

Genes annotated directly: involved in, IEA (10):
- AT1G30455 (cyclin/Brf1-like TBP-binding domain-containing protein)
- AT2G45100 (Cyclin/Brf1-like TBP-binding protein)
- AT3G09360 (Cyclin/Brf1-like TBP-binding protein)
- AT3G10330 (Cyclin-like family protein)
- AT3G57370 (Cyclin family protein)
- AT4G10680 (transcription factor IIB (TFIIB) family protein)
- MEE65 (Cyclin/Brf1-like TBP-binding protein)
- PBRP (plant-specific TFIIB-related protein)
- pBRP2 (Cyclin-like family protein)
- TFIIB (transcription factor IIB)

Further genes annotated to more specific terms (16):
- AT1G42615 (TATA box-binding protein associated factor RNA polymerase I subunit B)
- AT3G13940 (DNA binding / DNA-directed RNA polymerase)
- AT3G18310 (TATA box-binding protein associated factor RNA polymerase I subunit C)
- AT4G24440 (transcription initiation factor IIA gamma chain / TFIIA-gamma (TFIIA-S))
- AT4G39160 (Homeodomain-like superfamily protein)
- EER4 (Transcription initiation factor TFIID subunit A)
- HAF01 (HAC13 protein (HAC13))
- HAF2 (histone acetyltransferase of the TAFII250 family 2)
- MEE12 (maternal effect embryo arrest 12)
- TAF11 (TBP-associated factor 11)
- TAF11b (TBP-associated factor 11B)
- TAF12 (TBP-associated factor 12)
- TAF6B (TBP-ASSOCIATED FACTOR 6B)
- TAF7 (TBP-associated factor 7)
- TAFII21 (TATA binding protein associated factor 21kDa subunit)
- TAFII59 (TATA BOX ASSOCIATED FACTOR II 59)

Identifier: GO:0070897
Synonyms: DNA-dependent transcriptional preinitiation complex assembly; DNA-templated transcriptional preinitiation complex assembly
Parent terms: is a protein-DNA complex assembly; part of DNA-templated transcription initiation
Child terms with annotated genes: RNA polymerase I preinitiation complex assembly (4); RNA polymerase II preinitiation complex assembly (11); RNA polymerase III preinitiation complex assembly (1)
